chlormadinone acetate
Homo sapiens, DSigDB

Evidence: ChEMBL activity

Targets (1):
- NPSR1 (neuropeptide S receptor 1): Potency 5011.9 nM
